Organism: Mus musculus
Source: MSigDB 2026.2.Mm, Mammalian Phenotype Ontology

Members (21):
- Agtr2 (angiotensin II receptor, type 2)
- Anp32b (acidic nuclear phosphoprotein 32 family member B)
- Aqp2 (aquaporin 2)
- Bmp4 (bone morphogenetic protein 4)
- Bmp5 (bone morphogenetic protein 5)
- Bmp7 (bone morphogenetic protein 7)
- Cntrl (centriolin)
- Dis3l2 (DIS3 like 3'-5' exoribonuclease 2)
- Dlg1 (discs large MAGUK scaffold protein 1)
- Foxc1 (forkhead box C1)
- Foxd2 (forkhead box D2)
- Fstl1 (follistatin-like 1)
- Lifr (LIF receptor alpha)
- Lzts2 (leucine zipper, putative tumor suppressor 2)
- Pax2 (paired box 2)
- Robo1 (roundabout guidance receptor 1)
- Slit2 (slit guidance ligand 2)
- Spry1 (sprouty RTK signaling antagonist 1)
- Tshz3 (teashirt zinc finger family member 3)
- Vamp5 (vesicle-associated membrane protein 5)
- Zng1 (Zn regulated GTPase metalloprotein activator 1)

Set: MP_HYDROURETER
distention of the ureter with urine, due to blockage from any cause
Exact source: MP:0000536
